GO term: ferrous iron binding
Species: Candidozyma auris
Database: Gene Ontology annotations
Description: Binding to a ferrous iron ion, Fe(II).
Identifier: GO:0008198
Parent terms: is a iron ion binding
Aspect: molecular function
Evidence codes: IEA electronic annotation

Genes annotated directly (2):
- B9J08_000716: enables, IEA
- CJI97_000717: enables, IEA
